# positive regulation of sprouting angiogenesis (GO:1903672)

Organism: Rattus norvegicus
Source: miEAA, GO Annotations indirect mature

microRNAs (11):
- rno-miR-135a-5p
- rno-miR-433-3p
- rno-miR-29a-3p
- rno-miR-378a-3p
- rno-miR-203a-3p
- rno-miR-146a-5p
- rno-miR-150-5p
- rno-miR-206-3p
- rno-miR-141-3p
- rno-miR-29b-3p
- rno-miR-146b-5p
